poly(A) binding
Caenorhabditis elegans, Gene Ontology annotations

Binding to a sequence of adenylyl residues in an RNA molecule, such as the poly(A) tail, a sequence of adenylyl residues at the 3' end of eukaryotic mRNA.

Identifier: GO:0008143
Synonyms: poly(A) binding, within an RNA molecule; poly(rA) binding; poly-A binding; polyadenylate binding
Parent terms: is a poly-purine tract binding
Aspect: molecular function
Evidence codes: IBA biological aspect of ancestor; IDA direct assay; IEA electronic annotation

Genes annotated directly (2):
- fox-1 (Sex determination protein fox-1): enables, IDA PMID:9927456
- sut-2 (Zinc finger CCCH domain-containing protein 14): enables, IEA; IBA

Genes annotated directly: enables, IBA (11):
- EEED8.12 (Putative RNA-binding protein EEED8.12)
- EEED8.4 (Putative RNA-binding protein EEED8.4)
- exc-7 (RRM domain-containing protein)
- pab-1 (Polyadenylate-binding protein)
- pab-2 (Polyadenylate-binding protein)
- pabp-2 (RRM domain-containing protein)
- panl-3 (PAN2-PAN3 deadenylation complex subunit PAN3)
- rnp-9 (RRM domain-containing protein)
- sgnh-1 (RRM domain-containing protein)
- sup-26 (RRM domain-containing protein)
- T07F10.3 (RRM domain-containing protein)
